Organism: Homo sapiens
Source: TransmiR v3, ChIP-seq

Level 1: binding at a predicted promoter (9):
hsa-mir-10396a hsa-mir-10396b hsa-mir-10401 hsa-mir-3648-1 hsa-mir-3648-2 hsa-mir-6724-1 hsa-mir-6724-2 hsa-mir-6724-3 hsa-mir-6724-4

Transcription factor: RBM15 (RNA binding motif protein 15)
